Organism: Homo sapiens
Source: Harmonizome dataset GeneRIF Biological Term Annotations
Set type: biological term
Association: gene-biological term associations from literature-supported statements describing functions of genes
Measurement: association by literature curation

Genes (402):
MIR2909, TIMP1, CYP19A1, LIPG, PIP, PAEP, FADD, SERPINB4, SCN10A, CDKN2D, NMNAT1, GPR17, GCGR, NEDD4L, ACE, CACNA1S, CFHR4, CXCR4, CCAR2, ADM, SERPINB3, STUB1, GUCA2A, NPR1, ELN,
ETV6, SLC18A1, DIAPH1, RXFP2, CNR2, ATP7A, ARCN1, DUOXA2, KCNH1, NISCH, SLC22A4, CBX1, ABCB11, CRP, TRPV6, ORAI3, PROZ, TNF, FGF1, CHMP4B, RYR2, ACTB, TTR, TRPC7, IL6,
BCHE, PSEN2, PIK3R1, DDR1, SLC6A6, CASP10, LPA, MAPT, TSHB, STAC3, KCNQ1, PITX2, MMP2, TXNL4B, MT2A, RPLP0, SOD1, TERT, ESR1, MOG, CFHR1, PRKG1, HNF4A, CD36, CYP2B6,
CHRNA5, SEMA7A, MUC1, FMR1, SCNN1G, SCN5A, TRPA1, GSTP1, CCL18, HCRTR1, HTR2C, CDKAL1, SLC23A2, B2M, MBL2, AQP4, ABCA1, NR3C1, CHRNA3, CHRNB4, DSG1, FPGT, HTT, AGXT, HCRTR2,
IL1B, CRYGD, TRPV3, PIGR, SLC4A1, CES1, ENPP2, BACE1, KCTD3, NFAT5, HBB, DEFB105A, C1GALT1, NPR2, VAPB, AKT1, ABL1, SLC29A3, PRKCB, KIR2DL5A, KCTD6, TP53, BCR, SLC40A1, IL7R,
CBX3, RPA1, CD69, KCNMB4, TGM2, FEN1, PABPN1, CBX5, GLO1, VDR, SLC44A2, GLTP, MIF, ISCU, TLR4, HLA-DRB1, CLPB, RAB7A, HLA-DQB1, CA7, SLC3A2, FLT3, AMBP, CRYM, IGFBP3,
RPLP1, MASP1, ASIC1, LGALS1, NELL1, CLCN3, BTK, KCTD21, HCN2, PTPRC, TACR3, ICAM1, N4BP2, DDB1, FXN, PLA2G2A, PROS1, CCM2, LEPR, CXCL8, RASSF1, TACR2, IL2, SNTB2, PKD1,
PLG, CD46, HMCN1, SGO1, KCNH2, NR1I2, TFPI2, RPLP2, TMPRSS2, PLAAT3, ATXN3, PTH2R, IDH1, MAPK7, TCP1, PRDX4, LOXL1, EGLN1, CDKN2A, CD163, NGB, ZP3, H2AC20, FBN1, GGCX,
CFTR, RXFP1, CYP3A4, C1QA, CRYAB, TLR3, A2M, NRDC, TLR2, HCN3, KIF5B, PEAR1, PLAU, PASD1, F8, CASP3, ANK1, UTS2R, TFPI, PRTN3, LDLR, C1GALT1C1, ALDH2, CLPP, SCNN1A,
VHL, C4B, NCOA1, BMP4, CPT1A, ART4, S100A6, GEMIN7, HDL3, CDKN1B, FGF14, CXCL12, MAPKAPK5, PRNP, TRPC3, APP, APOB, GYPA, DPP6, F10, NGF, KLF11, CCND1, HMOX2, PDCD6IP,
EPAS1, FGG, GRIK2, NFKB1, CLCA2, OPN4, CFD, JAK2, RIGI, EDN1, SIRT1, MSMB, ORAI1, SET, SCNN1B, FST, SELL, ATP1B1, HLA-A, KCNN4, PTH1R, C4BPA, PROC, SLC5A1, PKD2,
CYBB, CACNA1H, CASP8, SULF2, ERBB2, KCNE2, MMP9, CGB3, RNASE3, RAB11B, PPIA, PAX6, MUC17, PRPF40A, DMTN, IL10, BMP1, PPARG, SERPINC1, TG, FGA, H2BC1, BMP8B, SERPINA3, CPEB3,
ITGB3, TNFSF13, CFH, CLDN16, OGG1, CYP3A5, ADIPOQ, STIM1, CALM3, DDB2, ITGB6, CLPX, ECE1, ALPL, DCLRE1C, FCER2, ADRA2B, CSF3, NFAM1, WT1, ADH1C, IL3, PTGS2, CSNK2A1, SCNN1D,
TXNDC12, HLA-B, VKORC1, HCN4, SERPINA10, KCNA3, PRKAR1A, SCN8A, TIGD3, SERPINA1, C3, TNFSF10, KCNQ2, SLC26A5, SLC4A4, TNFSF13B, KCNB1, HHEX, PPARA, ITGA2B, ITGA2, EPS8, TIMM50, CES2, HSPA5,
XCL1, LPGAT1, SMC2, LAMP2, SPARC, VCAM1, TRPV4, SLC38A3, TCF7L2, TACR1, CRYAA, FAS, ADORA2A, INSL3, KCNQ3, CUL4A, ABCC11, BAX, INS, AGTR1, EGFR, SNCA, HTR4, GAD2, ATXN1,
ADH1B, ITGB1, MMP8, DCLK1, GCG, GJD2, MGAM, BRCA1, ERG, HSPG2, GABRA1, RANBP2, ANO1, SYK, TF, PRKAA1, AGO2, OGFR, ARRB2, ALB, NEIL1, AR, ARRB1, TRPC1, PDIA3,
TRAF3IP2, NAA10

Set: native
